positive regulation of hemoglobin biosynthetic process (GO:0046985)
Homo sapiens, miEAA, GO Annotations indirect mature

microRNAs (151):
hsa-miR-6722-3p, hsa-miR-26b-5p, hsa-miR-3175, hsa-miR-124-3p, hsa-miR-450a-1-3p, hsa-miR-365b-5p, hsa-miR-18a-5p, hsa-miR-6513-5p, hsa-miR-375-3p, hsa-miR-4476, hsa-miR-6727-3p, hsa-miR-181a-5p, hsa-miR-548an, hsa-miR-6510-5p, hsa-miR-145-5p, hsa-miR-3606-3p, hsa-miR-4676-3p, hsa-miR-1296-3p, hsa-miR-4463, hsa-miR-619-5p, hsa-miR-6856-5p, hsa-miR-6753-3p, hsa-miR-152-3p, hsa-miR-30e-3p, hsa-miR-641,
hsa-miR-9500, hsa-miR-6747-3p, hsa-miR-7151-3p, hsa-miR-135a-5p, hsa-miR-491-5p, hsa-miR-137-3p, hsa-miR-574-3p, hsa-miR-367-3p, hsa-miR-4652-5p, hsa-miR-525-5p, hsa-miR-34a-5p, hsa-miR-4259, hsa-miR-4436b-3p, hsa-miR-181c-5p, hsa-let-7b-5p, hsa-miR-206, hsa-miR-513c-3p, hsa-miR-4693-5p, hsa-miR-552-3p, hsa-miR-4425, hsa-miR-128-3p, hsa-miR-150-5p, hsa-miR-7-5p, hsa-miR-892c-3p, hsa-miR-4695-5p,
hsa-miR-10b-5p, hsa-miR-4668-5p, hsa-miR-6810-5p, hsa-miR-335-5p, hsa-miR-4279, hsa-miR-450b-3p, hsa-miR-6825-5p, hsa-miR-18b-5p, hsa-miR-6077, hsa-miR-769-3p, hsa-miR-25-3p, hsa-miR-215-5p, hsa-miR-582-3p, hsa-miR-192-5p, hsa-miR-877-3p, hsa-miR-3122, hsa-miR-2681-5p, hsa-miR-7843-5p, hsa-miR-135b-5p, hsa-miR-4266, hsa-miR-6505-5p, hsa-miR-29a-3p, hsa-miR-3123, hsa-miR-198, hsa-miR-6763-5p,
hsa-miR-6515-5p, hsa-miR-636, hsa-miR-1909-3p, hsa-miR-4779, hsa-miR-5196-5p, hsa-miR-107, hsa-miR-4704-3p, hsa-miR-30a-3p, hsa-miR-92a-3p, hsa-miR-30a-5p, hsa-miR-24-3p, hsa-miR-6873-5p, hsa-miR-1976, hsa-miR-365a-5p, hsa-miR-5571-5p, hsa-miR-6778-3p, hsa-miR-3135a, hsa-miR-181d-5p, hsa-miR-6758-5p, hsa-miR-4735-3p, hsa-miR-15a-5p, hsa-miR-3919, hsa-miR-3144-5p, hsa-miR-5089-5p, hsa-miR-378a-5p,
hsa-miR-520a-5p, hsa-miR-181b-5p, hsa-miR-6773-3p, hsa-miR-7154-3p, hsa-miR-452-5p, hsa-miR-3617-5p, hsa-miR-4443, hsa-miR-6876-5p, hsa-miR-4747-5p, hsa-miR-5187-5p, hsa-miR-513a-3p, hsa-miR-17-5p, hsa-miR-3910, hsa-miR-582-5p, hsa-miR-3619-5p, hsa-miR-6735-5p, hsa-miR-6504-3p, hsa-miR-6506-5p, hsa-miR-6879-5p, hsa-miR-6814-5p, hsa-miR-29c-3p, hsa-miR-221-3p, hsa-miR-30b-5p, hsa-miR-765, hsa-miR-766-5p,
hsa-miR-887-5p, hsa-miR-4722-3p, hsa-miR-939-5p, hsa-miR-130a-3p, hsa-miR-6728-5p, hsa-miR-3616-3p, hsa-miR-4481, hsa-miR-3150a-3p, hsa-miR-6894-5p, hsa-miR-103a-3p, hsa-miR-215-3p, hsa-miR-101-3p, hsa-miR-7107-3p, hsa-miR-214-3p, hsa-miR-761, hsa-miR-624-3p, hsa-miR-1972, hsa-miR-4745-5p, hsa-miR-3191-3p, hsa-miR-32-5p, hsa-miR-1343-5p, hsa-miR-3913-5p, hsa-miR-663a, hsa-miR-4632-5p, hsa-miR-3914,
hsa-miR-30d-3p
